sulfinoalanine decarboxylase activity
Homo sapiens, Gene Ontology annotations

Catalysis of the reaction: 3-sulfino-L-alanine = hypotaurine + CO2.

Identifier: GO:0004782
Synonyms: sulphinoalanine decarboxylase activity
Parent terms: is a carboxy-lyase activity
Aspect: molecular function
Evidence codes: EXP inferred from experiment; IBA biological aspect of ancestor; IEA electronic annotation; ISS sequence or structural similarity

Genes annotated directly (2):
- CSAD (cysteine sulfinic acid decarboxylase): enables, IEA; ISS; IBA
- GADL1 (GAD like acidic amino acid decarboxylase 1): enables, EXP PMID:23038267; IEA
